Organism: Homo sapiens
Source: Harmonizome dataset GO Biological Process Annotations 2023
Set type: biological process
Association: gene-biological process associations from curated gene annotations
Measurement: association by literature curation

Genes (18):
- PRPS2 (phosphoribosyl pyrophosphate synthetase 2)
- GART (phosphoribosylglycinamide formyltransferase, phosphoribosylglycinamide synthetase, phosphoribosylaminoimidazole synthetase)
- PRPS1 (phosphoribosyl pyrophosphate synthetase 1)
- PAICS (phosphoribosylaminoimidazole carboxylase and phosphoribosylaminoimidazolesuccinocarboxamide synthase)
- SHMT2 (serine hydroxymethyltransferase 2)
- PRPSAP1 (phosphoribosyl pyrophosphate synthetase associated protein 1)
- SLC4A7 (solute carrier family 4 member 7)
- HPRT1 (hypoxanthine phosphoribosyltransferase 1)
- ADA (adenosine deaminase)
- SHMT1 (serine hydroxymethyltransferase 1)
- PNP (purine nucleoside phosphorylase)
- PFAS (phosphoribosylformylglycinamidine synthase)
- MTHFD1 (methylenetetrahydrofolate dehydrogenase, cyclohydrolase and formyltetrahydrofolate synthetase 1)
- PRPS1L1 (phosphoribosyl pyrophosphate synthetase 1 like 1)
- GMPS (guanosine monophosphate synthase)
- PPAT (phosphoribosyl pyrophosphate amidotransferase)
- PRPSAP2 (phosphoribosyl pyrophosphate synthetase associated protein 2)
- ADSL (adenylosuccinate lyase)

Gene list: purine-containing compound biosynthetic process
The chemical reactions and pathways resulting in the formation of a purine-containing compound, i.e. any compound that contains purine or a formal derivative thereof. (Gene Ontology, GO_0072522)
Link: http://amigo.geneontology.org/amigo/term/GO_0072522
